# iridocyclitis

Organism: Xenopus tropicalis
Source: Alliance of Genome Resources disease annotations
Evidence codes: IEA electronic annotation

Acute or chronic inflammation of the iris and ciliary body characterized by exudates into the anterior chamber, discoloration of the iris, and constricted, sluggish pupil. Symptoms include radiating pain, photophobia, lacrimation, and interference with vision.

Associated genes (4):
- ctla4 (cytotoxic T-lymphocyte associated protein 4): implicated via orthology, IEA based on CTLA4 (Hsa)
- LOC100494743 (intercellular adhesion molecule 5): implicated via orthology, IEA based on ICAM1 (Hsa)
- LOC100494903 (intercellular adhesion molecule 5): implicated via orthology, IEA based on ICAM1 (Hsa)
- mhc2-dab (major histocompatibility complex, class II, DA beta): implicated via orthology, IEA based on HLA-DQB1 (Hsa)

Identifier: DOID:9383
Synonyms: heterochromic cyclitides; heterochromic cyclitis; iridocyclitides; primary iridocyclitis
Parent terms: is a anterior uveitis; is a iris disease
